Organism: Homo sapiens
Source: DSigDB
Evidence: text mining of abstracts

Genes named with it (1):
- CXCR1 (C-X-C motif chemokine receptor 1): PMID 20435513, 21728200, 23205724, 22074340, 22574941, 20572178

Compound: RHENIUM
